Organism: Homo sapiens
Source: DSigDB
Evidence: PubChem bioassay activity

Targets (10):
- PPP1CA (protein phosphatase 1 catalytic subunit alpha)
- PLA2G7 (phospholipase A2 group VII)
- ESR2 (estrogen receptor 2)
- MCL1 (MCL1 apoptosis regulator, BCL2 family member)
- PTPN7 (protein tyrosine phosphatase non-receptor type 7): IC50 8.33 uM
- HSP90AA1 (heat shock protein 90 alpha family class A member 1): IC50 22.4474 uM
- GRK2 (G protein-coupled receptor kinase 2)
- BCL2L1 (BCL2 like 1)
- ESR1 (estrogen receptor 1)
- GSTO1 (glutathione S-transferase omega 1)

Compound: tetracycline
